Gene list: Neuron:Spinal Cord
Species: Homo sapiens
Database: Enrichr library CellMarker Augmented 2021
Set type: marker genes of a cell type
Resource: http://biocc.hrbmu.edu.cn/CellMarker/

Genes (100):
- ABI2 (abl interactor 2)
- ADGRL2 (adhesion G protein-coupled receptor L2)
- ANK2 (ankyrin 2)
- APBB2 (amyloid beta precursor protein binding family B member 2)
- ARNT2 (aryl hydrocarbon receptor nuclear translocator 2)
- ASTN1 (astrotactin 1)
- ATP9A (ATPase phospholipid transporting 9A)
- ATRNL1 (attractin like 1)
- BRINP1 (BMP/retinoic acid inducible neural specific 1)
- CACNA2D1 (calcium voltage-gated channel auxiliary subunit alpha2delta 1)
- CADM2 (cell adhesion molecule 2)
- CAP2 (cyclase associated actin cytoskeleton regulatory protein 2)
- CNTN1 (contactin 1)
- CPE (carboxypeptidase E)
- CRMP1 (collapsin response mediator protein 1)
- CSRNP3 (cysteine and serine rich nuclear protein 3)
- CTNND2 (catenin delta 2)
- DCLK1 (doublecortin like kinase 1)
- DCLK2 (doublecortin like kinase 2)
- DDAH1 (dimethylarginine dimethylaminohydrolase 1)
- DIP2C (DIP2 acetate--CoA ligase C (putative))
- DLG2 (discs large MAGUK scaffold protein 2)
- DNER (delta/notch like EGF repeat containing)
- EFNB3 (ephrin B3)
- ENAH (ENAH actin regulator)
- EPB41L1 (erythrocyte membrane protein band 4.1 like 1)
- FAM13C (family with sequence similarity 13 member C)
- FAM171B (family with sequence similarity 171 member B)
- FIGN (fidgetin, microtubule severing factor)
- GAP43 (growth associated protein 43)
- GLRB (glycine receptor beta)
- GPRC5B (G protein-coupled receptor class C group 5 member B)
- GRIA2 (glutamate ionotropic receptor AMPA type subunit 2)
- GUCY1A2 (guanylate cyclase 1 soluble subunit alpha 2)
- HSPA12A (heat shock protein family A (Hsp70) member 12A)
- ID4 (inhibitor of DNA binding 4)
- ITSN1 (intersectin 1)
- KCTD16 (potassium channel tetramerization domain containing 16)
- KIF1B (kinesin family member 1B)
- LIFR (LIF receptor subunit alpha)
- LIMCH1 (LIM and calponin homology domains 1)
- LRP1B (LDL receptor related protein 1B)
- LRRTM3 (leucine rich repeat transmembrane neuronal 3)
- MAGI1 (membrane associated guanylate kinase, WW and PDZ domain containing 1)
- MAP1B (microtubule associated protein 1B)
- MAP2 (microtubule associated protein 2)
- MAP6 (microtubule associated protein 6)
- MAPK10 (mitogen-activated protein kinase 10)
- MAPK4 (mitogen-activated protein kinase 4)
- MARK1 (microtubule affinity regulating kinase 1)
- MMP16 (matrix metallopeptidase 16)
- MPDZ (multiple PDZ domain crumbs cell polarity complex component)
- NBEA (neurobeachin)
- NCAN (neurocan)
- NCKAP1 (NCK associated protein 1)
- NDRG4 (NDRG family member 4)
- NFASC (neurofascin)
- NLGN1 (neuroligin 1)
- NMNAT2 (nicotinamide nucleotide adenylyltransferase 2)
- NPAS3 (neuronal PAS domain protein 3)
- NRCAM (neuronal cell adhesion molecule)
- NUAK1 (NUAK family kinase 1)
- OPCML (opioid binding protein/cell adhesion molecule like)
- PCDH19 (protocadherin 19)
- PCDHAC2 (protocadherin alpha subfamily C, 2)
- PCDHB10 (protocadherin beta 10)
- PCDHB12 (protocadherin beta 12)
- PCDHB14 (protocadherin beta 14)
- PCDHB15 (protocadherin beta 15)
- PCDHB4 (protocadherin beta 4)
- PCLO (piccolo presynaptic cytomatrix protein)
- PFN2 (profilin 2)
- PHYHIPL (phytanoyl-CoA 2-hydroxylase interacting protein like)
- PLPPR4 (phospholipid phosphatase related 4)
- PLPPR5 (phospholipid phosphatase related 5)
- PPFIA2 (PPFI scaffold protein A2)
- PRICKLE2 (prickle planar cell polarity protein 2)
- PSD3 (pleckstrin and Sec7 domain containing 3)
- PTN (pleiotrophin)
- PTPRZ1 (protein tyrosine phosphatase receptor type Z1)
- RAPGEF4 (Rap guanine nucleotide exchange factor 4)
- RBFOX2 (RNA binding fox-1 homolog 2)
- SHC3 (SHC adaptor protein 3)
- SHROOM2 (shroom family member 2)
- SNAP25 (synaptosome associated protein 25)
- SNAP91 (synaptosome associated protein 91)
- STK32A (serine/threonine kinase 32A)
- STMN2 (stathmin 2)
- STOX2 (storkhead box 2)
- STXBP1 (syntaxin binding protein 1)
- SYT1 (synaptotagmin 1)
- TAGLN3 (transgelin 3)
- TCEAL7 (transcription elongation factor A like 7)
- TJP1 (tight junction protein 1)
- TMEFF2 (transmembrane protein with EGF like and two follistatin like domains 2)
- TMEM59L (transmembrane protein 59 like)
- TRIM2 (tripartite motif containing 2)
- TTLL7 (tubulin tyrosine ligase like 7)
- WASF3 (WASP family member 3)
- ZNF462 (zinc finger protein 462)
